# Nsd3 (nuclear receptor binding SET domain protein 3) (part 2 of 3)

Organism: Mus musculus
Source: TFLink, small- and large-scale evidence

Targets, continued:
Gspt1, Slc10a7, Mindy3, Itpkc, Adnp, Uck1, Tmem68, Oga, Aup1, Sh3bp2, Camsap2, Brd1, Rcbtb1, Atn1, Inpp5k, Tppp, Rnaseh2a, Mtnap1, Stxbp4, Invs, Brf2, Slc33a2, Rps29, Ecd, Kctd18,
Naip5, Birc5, Nvl, Rbfox3, Nars2, Nsfl1c, Kdm7a, Tnfsf14, Plekhm2, Parp16, Cyp20a1, Polr3c, Eef1a1, Mmut, Knop1, Trabd, Zfp655, Capzb, Psmb8, Larp4b, Plau, Pop7, Evi5, Cdkn2d, Zfp688,
Gtf2h4, Zfp770, Txnip, Soat2, Zfp90, Arpc5, Rcor1, Ndufa1, Plekhb2, Acbd3, Trappc6a, Rfc1, Nemp2, Ggh, Mef2c, Axin2, Anks1, BC049762, Arf2, Trip11, Yipf4, Metap1d, F8, Kras, Mrps12,
Iqgap1, Nus1, Cdkn2b, Mettl25, Emc4, Hspd1, Treml6, Ocrl, Aimp1, Gm20458, Zfp1006, Vsig10, Rbpj, Mob3a, Trappc13, Yjefn3, Supt20, Kif23, Snx20, Ifitm6, Timmdc1, Tbc1d2, Ptp4a3, B3glct, Cdc23,
Pon2, Gpat3, Mcrip1, Anapc15, Mlec, Pum3, Spink10, Akap9, Mif4gd, Nat10, Tubgcp4, Ccm2, Sccpdh, Nfatc2ip, Hif1a, Snrnp27, Mrps35, Rpusd2, Ankrd50, Uimc1, Luc7l3, Ube2q2, Plk2, Crcp, Ddx54,
Tmem126b, Bloc1s3, Pmm2, Gm29394, Dpm1, E030030I06Rik, Nol9, Gtpbp1, Fcsk, Sart1, Tnpo3, Srpra, Uqcc5, 2810021J22Rik, A930003A15Rik, Nfu1, Tnfsfm13, Sgta, Gabpa, Eif1, Mcts1, Pabpc1, Mfsd2b, Gabpb1, Pus1,
Stip1, Rbmx2, Zfp40, Ybx2, Npepl1, Mllt6, Gtf3c5, Filip1l, Vps37a, Cdc6, Aifm1, Timp2, Ppie, Poc1a, Tsr3, Ehd2, Slfn4, Ist1, Dek, Ino80b, Mrrf, Pet117, Trmt11, Pabir1, S100pbp,
Mgam, Sema6c, Xrcc3, Park7, Tbc1d10a, Pprc1, Pggt1b, Gm5444, Tspan4, Tlr5, Mtpap, 1700064H15Rik, Kdm5d, Mbp, Nr1d1, Ints1, Cebpz, Tcof1, Heatr6, Trip13, Ly75, Tsr1, Fkbp2, Tln1, Ppp1r11,
Rad51d, Brd4, Ramac, Lrp6, Tex9, Ndrg3, Nfia, Gtf2e2, Ppp2r5a, Msh5, Trappc2, Odad4, Mob1b, Map2k5, Arhgap45, Pigg, Taf1a, Slc39a13, Pex11a, Mettl16, Tomm22, Mbip, Eaf2, Cuedc2, Cyhr1,
Elp3, Ttll12, Gps1, A830005F24Rik, Actr3b, Aqr, Ftl1, Srgap2, Rpl34, Hcst, Ints8, Ints2, Cenpu, Golga5, Mlh1, Cdk5, Trim13, Sbno1, Rpgrip1l, Timm50, Ugt1a6a, Adcy7, Mzt2, Ash2l, Tsr2,
Vars1, Ica1l, Hdac5, Cebpzos, Pcna, Dpf1, Mthfd1l, Rnaseh2b, Timm10, Smim26, Cnbd2, Imp3, Zfhx2, Ranbp10, Taok3, Pbrm1, Depdc5, Mosmo, Hmgcr, Rusf1, Cep95, Glra1, Ankrd10, Acadvl, Gm29427,
Fam98c, Psmc6, Atm, Samd4, Lmna, Hars1, Smap2, Dnajb6, Spg21, Cops7a, Natd1, Nucb2, Rb1cc1, Snrpd2, Myd88, Tns3, Ctsd, Slc39a3, Sgsm1, S100a8, Dennd4b, Rps2, Ugdh, Brix1, Sdccag8,
Etaa1, Slx4, Galk2, Gpr141, Stpg2, Npr1, Relt, Birc3, Lrrfip2, Exosc10, Skp1, AW146154, Rtkn, Med27, Frmd6, Appl2, Fblim1, Gpn2, Kifc1, Fsip1, Irf1, A430033K04Rik, Myo1g, Rpl17, Syncrip,
Gstm1, Specc1, Supt5, Zfp46, Mpv17l2, Coq4, Med20, Mcat, Smyd4, Tmem135, Spef1l, Socs6, Anapc11, Dock8, H3-3a, Mbnl3, Chd1, 3110070M22Rik, Creg1, Traf3ip3, Spaca6, Chid1, Thop1, Cav2, Ddx50,
Dnajc11, Add1, Gtf3c2, Rad54b, Pcmtd1, Nol11, Iffo1, Eif2d, Slc16a14, Nr6a1, Spata24, Gpr137, Katnal2, Cers5, Taf10, Pfdn5, Atp8a1, Rev3l, Cdkn1b, Kif11, Myl12a, Rb1, Atp8b4, Sowahc, Efna1,
Yy1, Slc25a44, Nop53, Cyria, Eef2, Ptpdc1, Caprin2, Srpk1, Nsun2, Cd99l2, Hmgn2, Fbxo30, Sike1, Psma5, Stk38, Cntfr, Gm8113, Rps6kb2, Cacna1g, Elp1, Mknk1, Yaf2, Sipa1l1, Zfp709, Trub1,
Ptcd2, Bcl2l13, Pex12, Rps19bp1, Npm3, Fbxo48, Zfp568, Pced1a, Scnm1, Rpf2, Wdr11, Nbeal2, Plcb1, Pdcd4, Aim2, Ccdc163, Ninl, Exosc5, Vps13d, Ak9, Ubc, Rps15, Gpx4, Fam53c, Zcchc7,
Cndp2, Fus, Znrf2, Sdhaf3, Zfp260, Dync2h1, Pias1, Foxk1, Polr2c, Akt2, Srrm3, Dab2, Hnrnpll, Kdelr3, Cep112, Slc35a1, Lmtk3, C130050O18Rik, Zfp35, Mtarc2, Gbp5, Rhbdf2, Prtn3, Cchcr1, Epc1,
Men1, Mylip, Litaf, Haus8, Ppan, Tgs1, Fan1, Kbtbd4, Lonp2, Ccl9, Angel1, Mogs, Dnajc19, Zbtb6, Srgap1, Mcm3ap, Scai, Ccdc50, Shoc2, Slc8b1, Trim46, Ccdc59, Tecr, Fbxl19, Furin,
Dock2, Ddx24, Exoc3, Rpl18, Cirsr, Kansl1, Timm9, Blm, Shc4, Tdrd7, Oip5, Septin2, Tex15, Ets1, Uevld, Bloc1s4, Kat8, Gsto1, Sorl1, Nmt1, Slc30a9, Usp5, Nhp2, Trp53inp1, Mrpl52,
Nucks1, Mzt1, Drc12, Rnf128, 2010315B03Rik, Nt5m, Psd4, Hibadh, Ank, Pigq, Fut8, Stx16, Ptprn2, Slc37a1, Zdhhc7, Ythdf1, Smpd1, Ccsap, Larp7, Cmah, Ndc80, Tars3, Stk35, Pilra, Abcf2,
Elac1, Ccnb2, Zmat3, Pak1ip1, Dlgap5, Slc38a2, Rab40c, Jade3, Coa8, Tgfbrap1, Mlx, Tbata, Tsacc, Asb6, Olfml2b, Vps13c, Hnrnpc, Zbed6, Ang, Kcnj2, Abcb6, Rasal3, Ccdc74a, B3galt6, Ubqln1,
Mrpl37, Ehbp1, Mapkap1, Plag1, H2az2, Arhgef39, Lysmd3, Dennd5a, Zfp583, Snx33, Kdm5b, Kat6a, Arap3, Agfg2, Macroh2a1, Fam90a1b, Orc3, Fbxo42, Ncaph, Zw10, Ak2, Qrsl1, Enc1, Pomk, Sec62,
Slc35b3, Pikfyve, Bank1, Grin1, Tpp1, Oxld1, Fam193b, Mcmbp, Poln, Kifc2, Fam110a, Cd2ap, Cdkl5, Eif4e, Cars1, Fabp5, Ttll13, Gls, Ppp1r16b, Pole4, Fstl3, Fbxl9, Arhgap21, Zfp946, Fcgr4,
Mtap, Cntd1, Rbm6, Ccdc146, Mettl13, Cyb5d2, Odad1, Zfyve1, Zcchc8, Dlx1, Acp2, Glmn, Abca3, Cdc25b, Ca9, Efcab7, Dap3, Cipc, Ccdc112, Kifc5b, Crebrf, Nudcd2, Gatb, Lbhd1, Klf9,
Clba1, Bcat2, Arsk, Snrnp70, Ppp2r5d, Spag5, Flot2, Dyrk1b, Trdmt1, Tbcel, Gm43720, Cops4, Lrrc41, Vps72, Zfyve27, Kdm3b, Cers1, Ski, Ttc4, Mtus2, Atp11b, Gabarap, Spc25, Fanca, Rnf43,
Map2k6, Vps13b, Cyb561a3, Aplf, Sumf1, Cog2, Tars2, Agap1, Nbas, Zng1, Tmf1, Il1b, Eif4e3, Ergic2, Lrrk1, Rrp8, Tbxas1, Zfp952, Zfp28, Hspbap1, Oxnad1, Tle6, Pex14, Ipo8, Nup107,
H2az1, Cltc, Pigo, Get4, Mvk, Elapor1, Mpg, Serinc4, Miip, Rsbn1l, Dus2, Mnat1, Cracd, Fip1l1, Bin1, Cnpy4, Lman1, Fam228b, Csrnp2, Nxf1, Pld4, Zhx1, Moap1, Gabpb2, Rbmxl1,
Naf1, Agtrap, Fbrsl1, Pdxdc1, Ppm1e, Sos1, N4bp1, Eif3g, Slc29a1, Uqcrh, Rbm33, Cdk19, Cdc37l1, Rnf13, Tdp1, Gna11, Tbc1d1, Pnrc1, Eif2b2, Ap3s1, Med6, Herc1, Hhex, Tubd1, Lcorl,
Pbx4, Lsm12, Tal1, Atp2a3, Slc43a2, Naa20, Rsl24d1, Tmem87b, Trip12, C3, Adcy3, Hnrnpab, Dguok, Arrdc4, Tmx2, Unk, Ttc21a, Sra1, Il1r2, Uqcc4, Fcor, Celsr3, Qtrt2, Paxip1, Arhgap1,
Oit3, Nfkbib, Ddx27, Sumf2, Rpl36a, Mtpn, Itga4, Wdr44, Cand2, Zfp708, Ints3, Srsf9, Gigyf2, Synm, Cacfd1, Zfp523, Cope, Zfp11, Prdx3, Tsnaxip1, Tmbim4, Aurka, Eif3d, Psma3, Prdm10,
Pogk, Gm14410, Cmc1, Atg7, Exosc2, Catsper2, Sub1, Madd, Pde4a, Mtch2, Rpa3, Smad2, Chek1, Trav16d-dv11, Smarcb1, Hmgb3, Nopchap1, Manf, Ahdc1, Eral1, Thg1l, Zcchc10, Tmem129, Plek2, Tradd,
Zfp563, Msh4, Tbc1d7, Usp11, Ap1g1, Hps5, Vps50, Haus2, Mgat4b, Atp5mc3, Gm10720, Zfp143, Rell2, Nmi, Slc25a14, Ywhab, Sec14l2, Uba1, Rgl2, Asxl1, Eif3l, Map3k15, Aplp2, Rptor, Eef1b2,
Upf3a, Kdm2b, Atp6v0e, Zbtb5, Chordc1, Arhgef17, Nr3c2, Hoxa4, Atp6v1e1, Blcap, Gas2, Kat2b, Cyb5rl, Ajm1, Polq, Gdf1, Ccdc63, Srrm2, Rprd1b, Gpr157, Plxnc1, Inka2, Emg1, Atp6ap1, Rps6kb1,
Dnajc7, Nrf1, Unc119, Dcaf1, Jmjd4, Fem1a, Ppp3cb, Crls1, Usp45, Prkce, Armcx5, Slc25a53, Tjap1, Arhgef3, Aurkb, Slc25a22, Foxn2, Lsm4, Hoxa7, Cldn1, Zranb3, Polm, Tshz1, Slc39a14, Nkiras2,
Man2a2, Zmynd12, Zfp777, Nemf, Romo1, Lrrc39, Nop14, Edem2, Sema4b, Ndufaf8, Sec13, Btaf1, Gm28036, Smarcc2, Tmem175, Urb1, Tubgcp5, Nufip2, Shisa5, Gde1, Csf2rb2, Ccar2, Lingo1, Mrps2, Morc3,
Tbc1d22a, Ighv1-52, Nt5e, Fanci, Dtl, Fras1, Prn, Fbxo24, Id3, Cbx6, Adam3, Cysrt1, Ggt1, Pbk, Arpc1a, Asah1, Kat6b, Wdr46, Phb1, Timm21, Wdr90, Kcnj10, Lzic, Etfrf1, Tab1,
Slc2a6, Cpd, Hps6, Dennd11, Chmp1a, Exoc1, Dhcr24, Mettl4, Plcg1, Ptpn3, Cpq, Cdk2ap1, Slc39a11, Paics, Nipsnap2, Sphk2, Mri1, Dmbx1, Rab11a, Rab1b, Tcirg1, Msrb2, Rgcc, Tango6, Nusap1,
Ifrd1, Bcl6, Shisa3, Asnsd1, Fbxo25, Mrpl12, Atl1, Dgkd, Top2a, Casp8, Inppl1, Ctu1, Sgms1, Ranbp1, Klf11, Coro1a, Nfat5, Selenof, Phkg2, Pagr1a, Ndc1, Myef2, Lactb2, Phldb1, Misfa,
Maff, Vps53, Zfp740, S100a10, Rprd1a, Cyb5b, Gmfg, Klhl17, Tap2, Txn2, Atp8b3, Gnai2, Nupr1, Retreg2, Gm10384, Rpl15, Trip4, Scrn2, Incenp, Polr1g, Arc, Zscan26, Kbtbd7, Arl8a, Mxd3,
Serpinf1, Msn, B3gat3, Rad54l, Dmap1, Vsir, Zc3h4, Ttc7b, Gemin6, Rnf11, Srsf10, Kdg4, Pfkfb3, Kifap3, Gatd1, Trmo, Map3k4, Cenps, Ino80, Pithd1, Kcnk13, Arf1, Mief2, Nop10, Mrpl28,
Smg8, Zfp54, Gen1, Wdr25, Snhg16, Kiaa0100, Pex3, Spsb2, Odc1, Ahi1, Parpbp, Zfand2a, Gpsm1, Itpripl1, Fam72a, Trrap, Rapgef3, Becn1, Zfp426, Asap2, Cbx5, Rbbp5, Spryd4, Cul4b, Fam120c,
Jpt1, Ppard, Wdr33, Ms4a19, Pik3cb, Ltv1, Sgtb, Arl1, Eif1ad, Srsf5, Prpf4, Nhlrc2, Nudt22, Tm9sf4, Hexd, Ppp1r12c, Wdr4, Phospho2, Bace1, Ark2n, Ppp1r7, Cfap36, Zfp113, C1d, Bri3,
Ncstn, Vcpip1, Arhgap35, Ep400, Cep57, Slc25a38, Zfp764l1, Top3b, Il12rb2, Atp5mc2, Sgpl1, Slc30a1, Csgalnact2, Ablim3, Il6ra, Lck, Tbc1d9b, Zfx, Klhl42, Dpcd, Pdgfra, Robo3, Dnajc4, Terf2, Nagk,
Rilp, Pwp2, Map2k1, Poldip2, Ism2, Mrto4, Sirt4, Slfn2, Zfp799, Lims1, Top3a, Coq2, Ilf3, Fgf23, Ccdc77, Bfar, Tmem39a, Cdc42bpa, Pdlim2, Fam204a, Mertk, Atg13, Ccdc137, 4933424G06Rik, Krit1,
Celf1, Adk, Sgo1, Myl12b, Cd33, Hbp1, Ipo4, Tmed10, Bnip2, Hnrnpa1, Nlrp1a, Mark2, Leo1, Rarg, Fibp, Bahcc1, Mplkip, Suclg1, Capn5, Mbd5, Def6, Rnaseh2c, Naa16, Tank, Il3ra,
Snx1, Naip6, Orm1, Mfsd1, Plekho2, Xpa, Tatdn3, Ripk3, Dmpk, Selenon, Fbxo10, Mmp8, Ctu2, Api5, Acd, Mtx1, Sesn1, Arhgap11a, Fbxw2, Rasa2, Stk11ip, Tex30, Sar1b, Canx, Ints14,
Mfn2, Klhl12, Rasgef1c, Lrrc66, Ndufb5, Zfp994, Prmt6, Rtkn2, Oxsm, Rhbdd3, Rufy2, Tnfrsf26, Camk2g, Pole2, Myo15b, Gdi2, Selplg, Tet2, Pcyt2, Usp14, Kri1, Polr3gl, Med13l, Tti1, Smc4,
Eps15l1, Pigh, L3mbtl2, Ago3, Tmed5, Slc18a1, Pms2, Tollip, Paxx, Zbtb48, Tomm5, Fpgs, Ccdc34, Ascc2, Sav1, Cyth1, Nabp2, Pstk, Usp24, Ubr5, Git2, Rnf181, Fam8a1, Sec14l1, Med4,
Wdr62, Erbb3, Kcnu1, Uspl1, Smc2, Chpf2, Prss57, Them6, Rusc1, Prpsap1, Ppm1f, Stag2, Ttc32, Erfe, Stk36, Enoph1, Arv1, Pknox1, Cstdc5, Serhl, Diablo, H2bc18, Klhl28, Arf4, Rpl37a,
Gtf2b, Rsl1d1, Selenow, Cdc16, Liat1, Enkd1, Ppp2r3c, Mia2, Chchd4, Slc19a2, Tspyl2, Gga3, AW554918, Matn2, Hlcs, Fh1, Tnrc6c, Ece1, Zfp956, Idh3g, Arhgef4, Sf3b6, Iffo2, Coxfa4l3, Rdh14,
Morf4l1, Rangap1, Eid1, Rbpms, Apmap, Acvr2a, Naa15, Abi2, H2ac20, Klhdc8b, Uvrag, Btrc, Lamtor5, Gucd1, Slc12a5, Txnl4a, Coq5, Fam133b, Rps4x, Atp5mk, Chrac1, Pik3c2a, Caskin2, Srp68, Ufsp2,
Cntn2, Laptm4b, Tcn2, Reep5, Camsap1, Ly6c2, Rnf2, Uqcc3, Abca17, Tmem205, AA474408, Eftud2, Tubgcp6, Mttp, Cdca8, Phykpl, Sumo3, Homer1, Spata32, Bcdin3d, Ucp2, Ptcd1, Ufc1, Pi4k2b, Sox12,
Gga1, Nudc, Atf1, Pabpc4, F2r, Pex6, Nlrp12, Nudt16, Slc4a2, Chrm5, Ctns, Gbp11, Ube3c, Eif4ebp1, Manbal, Zbtb8os, Ldlr, Zfp619, Rgp1, Dpy30, Slc25a11, Tulp4, Tbcd, Slc25a27, Ctnna3,
Znhit6, Ncoa4, Gem, Paqr8, Stoml1, Nfs1, Gpr180, Mrps27, Rpl38, Stfa3, Foxj1, Psmb9, Ccdc180, Gtpbp3, Lin28a, Pecam1, Mzf1, Pvalb, Bnip3l, Ptov1, Pde8a, Ykt6, Tmem144, Tas1r1, Plekhh1,
Npc2, Pgap2, Fry, Gpt2, Dram1, Afg3l2, Prkacb, Eed, Ugt1a6b, Wdr5b, Slc16a6, Dpf3, Anp32a, Pdcd5, Ago2, Eef2k, Lrp10, Dcps, Tubb2a, Slc16a3, Grpel2, Naa30, Atrn, Nudt2, Kctd13,
Stoml2, Hemk2, Cnih3, Fbxl18, Trmt44, Sez6l2, Rmdn3, Kcnab3, Zwilch, Serinc5, Foxa3, Llph, Egr4, Hacl2, Dok4, Sumo2, Mtmr12, Xxylt1, 4930519P11Rik, Umps, Suds3, Cox14, Tespa1, Lhx1, Scaf8,
Cep170, Ndufv2, Znhit1, Bivm, Rapgef2, Iah1, Nlrx1, Kcnb1, Cdnf, Mdm4, Fcgr3, Ankrd35, Casp9, Or2at4, Abhd17a, Rpl22l1, Prmt5, Ankrd13d, Txnl1, Zkscan8, Haus5, Iws1, Zfp729a, Chic2, Ndel1,
Sf3b4, Pmf1, Bap1, Cep128, Letm1, Zbtb11, Prr12, Rab20, Fcer1g, Pex19, Ctse, Tubgcp3, Rab26, Stk4, B3galt5, Ubac2, Dhx38, Adprm, Iqck, Unc45a, Kif2c, Snapc3, Ccnyl1, Srsf7, Armc8,
Ccdc174, Ginm1, Iba57, Hcls1, D8Ertd738e, Rnf31, Stk25, Blzf1, Tef, Best1, Slc39a1, Agpat1, H2bc9, Ube2ql1, Acbd4, Tmem230, Ctc1, Klhl36, Atf5, Taf1d, Runx3, Kdelr2, Eif1b, Eif3j1, Hs6st1,
Fam53a, Ubap2l, Itm2c, Itgb2, Kidins220, Fnip2, Lpcat1, Islr2, Arhgef2, Hells, Smpd4, Nmbr, Dbf4, Mfhas1, Osgep, Grk6, Pdss1, Pnisr, Stkld1, Pcnp, Ubac1, Rhog, Marchf7, Mrs2, Eif3e,
2310009B15Rik, Kif18a, Snx18, Cluh, Xrcc2, Gm42878, Nln, Noc4l, Hook2, Pnpla2, Dapp1, Tbc1d10b, Kif2a, Atp6v1a, Champ1, Ctsa, Mrpl35, Fancl, Cdca7l, C8g, D3Ertd751e, Bcl6b, Dhrs9, Bloc1s6, Lcp1,
Vps37b, Klhl21, Bcas1, Ankrd22, Brca1, Mdm2, Ube2d1, C3ar1, Nrp2, H1f3, Nudt17, Slc25a10, Ppp4c, Sh2b1, Psmd6, Nup133, Prr13, Mfap1a, Cop1, Arpp19, Rnd3, Med15, Cript, Hmgcl, Psmg3,
Yipf6, Rps28, Lypla2, Ahcyl2, Gtf3c3, D17H6S53E, Cfdp1, Lrr1, Mtbp, Rpl10a, Ssh2, Gm11042, Kalrn, Sh2b2, Exoc5, Gm10699, Dars2, Trappc2b, Twnk, G430095P16Rik, Ubb, Hcn1, Ncln, Sec23ip, Ccdc14,
Prpf38a, Hdac1, Prkar1b, Micall2, P4htm, Clspn, Necap2, Fbxo22, Eif2s2, Reep4, Bud13, Oscp1, Zfp606, Ube2f, Rtf2, Klc2, Mtfmt, Pde4d, Abca13, Ndufaf1, Maco1, Ctdsp1, Fnta, Nudt5, Fancc,
Gata2, Cdkl4, Cybc1, Aldh9a1, Rab33b, Trem1, Calm2, Rps10, Foxm1, H2-Q6, Tmem214, Rpl35a, Cwc27, Tmem40, Dus1l, E2f2, Myh10, Erich1, Rfx7, Slc6a6, Cdk6, Prdx1, Nans, Map4k2, Slc35b2,
Ncbp1, Dhx15, B4galt7, Phactr4, Dhrs3, Sorcs2, Yipf3, Mink1, Trib3, Pwwp3a, Dffb, Septin1, Pdhx, Tspoap1, Ptafr, C2cd3, Rnf25, Arhgap9, Bpnt1, Prdx5, Pomgnt1, Wdr75, Prnp, Acad9, Slu7,
Cntrl, Cmc4, Fam199x, Ghdc, Lrsam1, Sgk1, Nubpl, Vmp1, Hyls1, Ilk, Mmadhc, Mapkbp1, Snupn, Ptch2, Sdhc, Med18, Ferry3, Stx8, Ccdc57, Apex1, Gm20390, Hps4, Abt1, Cdk1, Hnrnpd,
Plekho1, Xbp1, Uchl5, Rcc1, Gse1, Hspe1, Traf5, Lrrc51, Napepld, Golga3, Wnt1, Map3k7, Maskbp3, Actr6, Tigd2, Spty2d1, Polr1a, Camp, Mapk14, Mrps5, Arhgef28, Rnh1, Irf2, Kars1, Ndufs1,
Psmd1, Zfp451, Brpf1, Tmub1, Prps1, Ccdc107, Cep19, Calcoco1, Ubxn1, Snrnp200, Hadhb, Siah2, Hemk1, Nt5c1a, Bcr, Rabep2, Erbin, Lyz2, Ssb, Cpap, Coa3, Tlcd1, Ydjc, Decr1, Klhl41,
Phlda3, Ormdl3, Ift46, Fkbp7, 2010109A12Rik, Triap1, Klc1, Nacc2, Spg11, Usf3, Alox5ap, Btbd8, Nudt13, Pus7, Wdr70, Dym, Prepl, Cic, Tti2, Ripor1, Rnf121, Gnai3, Polr3d, Hmga1, Mpnd,
Atp6v1f, Lcp2, Slc68a2, Brd8, Tarbp2, Rubcnl, Catip, Gpam, Tbce, Samhd1, Prkag2, Capza2, Tut1, Ehbp1l1, Nanos1, Capn7, Cat, Spns3, Mtrex, Pdik1l, Pomp, Xiap, Taf1, P4ha1, Zswim3,
Tmem221, Dda1, Ube4a, Rpl13a, Rpl23, Zfp369, Gstp1, Taf12, Etfbkmt, Dcun1d4, Derl2, Lrguk, Slc22a4, Ly6g5b, Fcnb, Socs2, Nfkb2, Dyrk2, Cnbp, Isca2, Cdiptos, Qpctl, Dll3, Dcaf15, Rela,
Ppp4r3a, Cmas, Oxsr1, Rhno1, Zdhhc18, Zpr1, Six1, Grcc10, Rbm10, Eif2ak2, Dctd, Dhcr7, Zfp407, U2af1l4, Mmgt1, Hoxb5, Dhx36, Usb1, Tmed2, Flna, Setd5, Cfap251, Riox2, H2-T22, Lias,
Snapc2, Tmem220, Atf3, Rsrc1, Apc, Nop56, Prr11, Clcn6, Crtap, Otud5, E130116L18Rik, Ets2, Nr0b2, St7, Gm20695, Znrf1, Gbe1, 2610021A01Rik, Naxd, Gins2, Alkbh5, Cyb561d1, Hnrnpu, Apeh, Katnb1,
Limk2, Lekr1, Lta4h, Septin8, Idi1, Actl6b, Zfp239, Lin52, Ldlrad3, Zfp263, Socs3, Wbp1l, Snx21, Nme6, Dnai1, Slc7a6, Selenoo, Zfand3, Hnrnpl, Tigd5, Zbtb17, Card9, Nat2, Mbd2, Bod1,
Hars2, Dusp14, Snx12, Anapc16, Gatad2a, Flvcr1, Golga4, Smyd5, Rpl22, Tssk6, Gramd1b, Gpr84, Tram1, Gstt2, Fem1b, Gm29094, Gtpbp2, Mospd2, Rab9, Zfp160, Mrpl39, Fahd1, Sema3g, U2af1, Brsk2,
Usp37, Fth1, Caap1, Ebag9, Ccr5, Cds1, Aunip, Adsl, Gm42688, Tmem67, Yipf1, Mbd3, Dnaaf5, Prpf3, Mc1r, Mrpl41, Tesk1, Pink1, Fbxl8, Nop9, Gan, Fhl3, Arl6, Ywhaz, Prkag1,
Tcp1, Magi3, Rps18, Smarcc1, Myo9b, Mycn, Mutyh, Dop1b, Trim69, Sdha, Rbbp4, Golim4, Gorasp1, Rfk, Dnai4, Zbtb16, Tmem109, Eif3c, Fimp1, Tex2, Ccbe1, Ltn1, Tsen2, Parp10, Tle5,
Il10rb, Tstd2, Dync1i2, Ticam1, Vmac, Emilin2, Sqor, Stra6, Sgsm3, Ap4b1, Ap2a1, Prxl2c, Ankzf1, Washc1, Rab18, Rassf2, Fzr1, Ankrd12, Mad1l1, E2f3, Tmem120b, Zfp346, Eif3a, Ipo7, Kdm5a,
Acaca, Rngtt, Gbp2, Pttg1, Pml, Zfp874b, Fubp3, Ppara, Arpc3, Dpy19l3, Rwdd4a, Pgp, Synj2, Dnmt1, Hexa, Mrnip, Clcn3, Gemin2, Siae, Rgs14, Snrpa, Aamp, Cbfb, Eif5, Rab13,
Idnk, Gid8, Eif4ebp2, Golph3l, Snx17, Ano8, Dtx2, Ficd, Churc1, Plk1, Fbxo32, Xrra1, Zfp667, Mfn1, Dennd6a, Mettl5, Dag1, Ptrh2, Tor1b, Ggn, Msi2, Dazap1, Pyroxd1, Depdc1a, Pramel12,
Taf5, Psmb4, Thoc2, Nrros, Actl6a, Mrpl11, Bscl2, Pacs2, Epm2aip1, Lnpk, Use1, Troap, Zbtb34, Anapc10, Qtrt1, Abl1, Gpaa1, Ppp6c, C1ql1, Whr1, Mpdu1, Cdyl2, Fgfr2, Gmpr2, Clpx,
Sympk, Atp6v0c, Sugct, Adcy10, Hopx, Dnajc8, Ino80c, Mfsd2a, Psmb7, Ccny, Gm10549, Ube2l6, Zeb2, Cyb5a, Ufd1, Hivep3, Polr1h, Adamtsl4, Ppp2cb, Thap2, Dnajc5, Tex14, Cyp4f16, Trim39, Dnajc27,
Mrps14, Mtor, Wdr19, Stx4a, Tmem248, Dhdds, Chtop, Trmt112, Slc50a1, Zfp385a, Vamp2, Cnot1, Harbi1, Rasd1, Mapk1ip1, Gfm1, Cul3, Nckap5l, Slc2a4, Pick1, Aars2, Snx3, Atp5pf, Anln, Myo1c,
Zfp180, Dmrt1, Hmox1, Acap2, Clpb, Arpc4, Naa38, Sack1h, Zfp382, Tada3, Il1rn, Stx5a, Zfp7, Sigmar1, Rtl6, Insr, St6gal1, Dnajb11, Sfmbt2, Foxn4, Parl, Mmachc, Edn1, Pdcd10, Smurf2,
Cep250, Gcdh, Emsy, Cd44, Taf8, Vamp1, Ndufb9, Scfd1, Kdm1a, Saal1, Smyd3, Fance, Odf2l, Rrm2, Hagh, H1f2, Phf5a, Preb, Banp, Ncdn, Kctd10, Phf21a, Sdk1, Chd6, Ing1,
Fbxo28, Ago1, Hepacam2, Slc2a3, Hmgxb3, Mis18bp1, Fen1, Ppox, Mrps7, Ubiad1, H2-Q4, Ubr7, Prr14, Rubcn, Gpi1, Slc39a9, Wdr73, Timeless, Triobp, Ube3a, Stimate, Gdap2, Smad6, Rbm26, Pbx3,
Mmgt2, Ano7, Osbpl9, Tubb6, Gprasp1, Msl3, Psmd7, Wdr5, Uqcrc1, Dctpp1, Tpgs2, Foxo4, Dbp, Rpl14, Vwf, Pik3r3, Mideas, Dusp23, Abcb4, Tspan5, Kbtbd2, Tram2, Smg7, Col27a1, Tbc1d10c,
Commd6, Tmem263, Gas2l1, Il20ra, Plekhg2, Ubtd1, Acacb, Maml3, Clta, Tmem184c, Mgst1, Slc16a10, Adam28, Rpe, Cdkn2a, Wdr55, Gar1, Bloc1s1, Sec24d, Adss1, Swi5, Rps13, Erg28, Ddx42, Pola1,
Uso1, Nrdc, Npat, Entpd1, Vps4a, Ttc24, Gtf2f2, Efl1, Cog7, Lyar, 6030452D12Rik, Ttc9c, Itga9, Gorab, Ftsj3, Paip2, Pom121, Slc35g1, N4bp2, Rad50, Sys1, Atxn7, Ppih, Armc5, Ccz1,
Ass1, Tec, Stambpl1, Vkorc1l1, Mcoln1, Usp6nl, Tmem222, Tepsin, Alox5, Nr2c2, Rbm4, Rps6ka1, Eef1akmt3, Pbxip1, Wdr24, Kti12, Csf3r, Psma6, Pold2, Nemp1, Rnf123, Glyr1, Gm43738, Trim37, Scaf1,
Bmf, Abcb8, Lrp4, Mier2, Parp8, Trir, Lgalsl, Egln1, Ripor2, Dhodh, Nedd1, Atl2, Polr2g, Ndufb8, Nxph3, Cspp1, Cnot10, Flt3l, Ddc, Srcap, Uba5, Sdhd, Tnfaip8l1, Arfgef2, Fcf1,
Abhd12, Sox4, Irs2, Arpc2, Tab3, Eif5a, Ppp4r2, Pdlim7, Zfp358, Foxp1, Cdk18, Ndufs4, Notum, Zfp623, Amn1, Farsa, Med7, Akt1, Tzmp1, Psd3, Lgals9, Brwd3, Pkn3, Npc1, Tmem268,
Hsp90aa1, Pitpnm3, Gm37988, Iqce, B4gat1, Disp3, Hal, Slc25a16, Ssr3, Arl14ep, Asic1, Ano10, Fkbp3, Utp15, Cox6b1, Mtfr2, Toe1, Mapk9, Frs2, Scnn1g, Bcar3, Vps26a, Nup93, Cox7c, Frg1,
Dis3, Rfc5, Ccdc88a, Fancf, Rpain, Tarm1, Tigd3, Chmp6, Slc30a6, Mastl, Copa, Sh3gl1, Ece2, Prpsap2, Pitpnc1, Gins4, Ikbip, Stn1, Plxna3, Zfp422, Mki67, Nsun3, Proser3, Ppm1b, Eloa,
Dync1li2, Nudcd3, Tamm41, Tmem208, Ddias, Mrps6, Pard3, Nelfcd, Prorp, Otub2, Cenpa, Pip4p1, A630001G21Rik, Srp19, Smim30, Tgif1, Unc13a, Kdm5c, Rpl6, 1810024B03Rik, Snx2, Nek11, Kctd20, Smndc1, Spag4,
Cryzl1, Nnmt, Camkmt, Ndufaf4, Tor3a, Abl2, Ppp1r18, Atp7b, Idh1, Syndig1l, G6pc3, Exd1, Txndc12, Spry1, Itga6, Gm20696, Alg14, Dpp8, Pde7a, Irag2, Wdr45b, Cox19, Surf1, Terf2ip, Hcn3,
Sipa1, Trip10, Ino80e, Zfp1008, Cnot6l, Cacybp, Gstz1, Anapc13, Upp1, Borcs5, Bst2, Zfp36l2, Cdk4, Rbm39, Ttll4, Adamts6, Serbp1, Got1, Cep164, Mgat5b, Yae1d1, Mpc1, Cd200r1, Ctdspl2, Fam124a,
Mllt11, Pdpk1, Scyl2, App, Psmb6, Nudt1, Ankrd26, Fam131a, Agbl3, Txlna, Entr1, Frs3, Adck5, Cltb, Cnot12, Mrpl24, Mrm3, Pfn4, Fam234b, Slfn3, Wdr59, Itga8, Rhof, Isg20l2, Gna14,
Rnf141, Mettl18, Wnt11, Btnl9, Apoc2, Zfand2b, Stx12, Tm9sf1, Faf1, Ssna1, Uba52, Mrpl16, Rufy3, Mrpl2, Tomm6, Ccdc134, Snx14, Myo18a, Parn, Atpaf2, Kmt2d, Scamp3, Cpne4, Tmed1, Mpp2
